GO term: organ growth
Species: Mus musculus
Database: Gene Ontology annotations
Description: The increase in size or mass of an organ. Organs are commonly observed as visibly distinct structures, but may also exist as loosely associated clusters of cells that function together as to perform a specific function.
Identifier: GO:0035265
Parent terms: is a multicellular organismal process; is a developmental growth
Child terms with annotated genes: heart growth (46); lung growth (7); prostate gland growth (13); bone growth (39)
Aspect: biological process
Evidence codes: IEA electronic annotation; IGI genetic interaction; IMP mutant phenotype; ISO sequence orthology; ISS sequence or structural similarity

Genes annotated directly (19):
- Adra1a (adrenergic receptor, alpha 1a): acts upstream of or within, IGI with Adra1b (occurs in heart) PMID:12782680
- Ier3ip1 (immediate early response 3 interacting protein 1): involved in, ISS; IEA; ISO
- Nlgn4l (neuroligin 4-like): involved in, IMP PMID:18227507
- Ly6e (lymphocyte antigen 6 family member E): acts upstream of or within, IMP (occurs in heart) PMID:11784869
- Gje1 (gap junction protein, epsilon 1): acts upstream of or within, IMP (occurs in lens) PMID:18385072
- Fgf10 (fibroblast growth factor 10): acts upstream of or within, IMP PMID:16618415
- Adra1b (adrenergic receptor, alpha 1b): acts upstream of or within, IGI with Adra1a (occurs in heart) PMID:12782680
- Acvr2b (activin receptor IIB): acts upstream of or within, IGI with Smad2 (occurs in embryo) PMID:17849440
- Ptpn11 (protein tyrosine phosphatase, non-receptor type 11): acts upstream of or within, IMP PMID:15520383
- Cldn18 (claudin 18): involved in, IMP PMID:29400695
- Dll1 (delta like canonical Notch ligand 1): involved in, IMP PMID:22096075
- Ehmt2 (euchromatic histone lysine N-methyltransferase 2): acts upstream of or within, IMP (occurs in testis) PMID:17599069
- Bcl2 (B cell leukemia/lymphoma 2): acts upstream of or within, IMP PMID:7812968; IMP (occurs in metanephros) PMID:8623928
- Map7 (microtubule-associated protein 7): acts upstream of or within, IMP (occurs in testis) PMID:10837026; IMP (occurs in epididymis) PMID:10837026; IMP (occurs in seminiferous tubule) PMID:10837026
- Lmx1b (LIM homeobox transcription factor 1 beta): acts upstream of or within, IMP (occurs in cerebellum) PMID:17166916; IMP (occurs in tectum) PMID:17166916
- Smad2 (SMAD family member 2): acts upstream of or within, IGI with Acvr2b (occurs in embryo) PMID:17849440
- Fgfr2 (fibroblast growth factor receptor 2): acts upstream of or within, IMP PMID:16618415
- Yap1 (yes-associated protein 1): involved in, IMP PMID:29400695
- Plag1 (pleiomorphic adenoma gene 1): acts upstream of or within, IMP (occurs in seminal vesicle) PMID:15606491

Further genes annotated to more specific terms (99):
- Ski (ski proto-oncogene)
- Esr1 (estrogen receptor 1 (alpha))
- Gusb (glucuronidase, beta)
- Dipk2a (divergent protein kinase domain 2A)
- Enpp1 (ectonucleotide pyrophosphatase/phosphodiesterase 1)
- Col27a1 (collagen, type XXVII, alpha 1)
- Rara (retinoic acid receptor, alpha)
- Agt (angiotensinogen)
- Atf2 (activating transcription factor 2)
- Arid2 (AT-rich interaction domain 2)
- Tmem38b (transmembrane protein 38B)
- Nppc (natriuretic peptide type C)
- Ahr (aryl-hydrocarbon receptor)
- Notch1 (notch 1)
- Psap (prosaposin)
- Ctdspl2 (CTD small phosphatase like 2)
- Fgf7 (fibroblast growth factor 7)
- Thbs1 (thrombospondin 1)
- Poc1a (POC1 centriolar protein A)
- Rxrb (retinoid X receptor beta)
- Foxc1 (forkhead box C1)
- Fosl2 (fos-like antigen 2)
- Prkar1a (protein kinase, cAMP dependent regulatory, type I, alpha)
- Sox9 (SRY (sex determining region Y)-box 9)
- Bnc2 (basonuclin zinc finger protein 2)
- Kdr (kinase insert domain protein receptor)
- Zmpste24 (zinc metallopeptidase, STE24)
- Sorbs2 (sorbin and SH3 domain containing 2)
- Pten (phosphatase and tensin homolog)
- Npr2 (natriuretic peptide receptor 2)
- Rarb (retinoic acid receptor, beta)
- Rarg (retinoic acid receptor, gamma)
- Tenm4 (teneurin transmembrane protein 4)
- Mmp13 (matrix metallopeptidase 13)
- Ctnnb1 (catenin beta 1)
- Prkg1 (protein kinase, cGMP-dependent, type I)
- Camk2d (calcium/calmodulin-dependent protein kinase II, delta)
- Cyp19a1 (cytochrome P450, family 19, subfamily a, polypeptide 1)
- Msx2 (msh homeobox 2)
- Gata4 (GATA binding protein 4)
- Smad1 (SMAD family member 1)
- Mir208a (microRNA 208a)
- Pdgfrb (platelet derived growth factor receptor, beta polypeptide)
- Ext1 (exostosin glycosyltransferase 1)
- Cer1 (cerberus 1, DAN family BMP antagonist)
- Meis1 (Meis homeobox 1)
- Ift80 (intraflagellar transport 80)
- Rxra (retinoid X receptor alpha)
- Map2k4 (mitogen-activated protein kinase kinase 4)
- Bmp10 (bone morphogenetic protein 10)
- Tgfbr2 (transforming growth factor, beta receptor II)
- Pdlim5 (PDZ and LIM domain 5)
- Nppa (natriuretic peptide type A)
- Prlr (prolactin receptor)
- Ecm1 (extracellular matrix protein 1)
- Shh (sonic hedgehog signaling molecule)
- Agtr2 (angiotensin II receptor, type 2)
- Heg1 (heart development protein with EGF-like domains 1)
- Nkx2-5 (NK2 homeobox 5)
- Ddr2 (discoidin domain receptor family, member 2)
- Abcg2 (ATP binding cassette subfamily G member 2 (Junior blood group))
- Adprhl1 (ADP-ribosylhydrolase like 1)
- Lepr (leptin receptor)
- Sirt6 (sirtuin 6)
- Rspo2 (R-spondin 2)
- Tgfb2 (transforming growth factor, beta 2)
- S1pr1 (sphingosine-1-phosphate receptor 1)
- Ube3a (ubiquitin protein ligase E3A)
- Spry2 (sprouty RTK signaling antagonist 2)
- Cst5 (cystatin D)
- Igf1 (insulin-like growth factor 1)
- Col9a1 (collagen, type IX, alpha 1)
- Rln1 (relaxin 1)
- Foxc2 (forkhead box C2)
- Mesp1 (mesoderm posterior 1)
- Thbs3 (thrombospondin 3)
- Smpd3 (sphingomyelin phosphodiesterase 3, neutral)
- Ttn (titin)
- Tgfbr3 (transforming growth factor, beta receptor III)
- Ifitm5 (interferon induced transmembrane protein 5)
- Fbln5 (fibulin 5)
- Lep (leptin)
- Evc (EvC ciliary complex subunit 1)
- Fes (Fes proto-oncogene, tyrosine kinase)
- Tlr4 (toll-like receptor 4)
- Comp (cartilage oligomeric matrix protein)
- Stc1 (stanniocalcin 1)
- Ostn (osteocrin)
- Matn1 (matrilin 1, cartilage matrix protein)
- Fgf2 (fibroblast growth factor 2)
- Ccm2l (cerebral cavernous malformation 2-like)
- Fgf1 (fibroblast growth factor 1)
- Ar (androgen receptor)
- Ang2 (angiogenin, ribonuclease A family, member 2)
- Pdgfra (platelet derived growth factor receptor, alpha polypeptide)
- Akap13 (A kinase anchor protein 13)
- Gsk3b (glycogen synthase kinase 3 beta)
- Myocd (myocardin)
- Abl1 (Abl proto-oncogene 1, non-receptor tyrosine kinase)
